# CAL-33

Organism: Homo sapiens
Source: Harmonizome dataset COSMIC Cell Line Gene CNV Profiles
Set type: cell line
Association: gene-cell line associations by copy number variation of gene across cell lines
Measurement: copy number variation by microarray

Human tongue squamous cell carcinoma established from the surgically removed fragment of a tongue lesion from a 69-year-old man with moderately differentiated squamous cell carcinoma of the tongue in 1983 (prior to therapy). (BRENDA Tissue and Enzyme Source Ontology, BTO_0000941)

Low copy number (32):
- ARSD (arylsulfatase D)
- ARSL (arylsulfatase L)
- GYG2 (glycogenin 2)
- XG (Xg glycoprotein (Xg blood group))
- FAM9A (family with sequence similarity 9 member A)
- FAM9B (family with sequence similarity 9 member B)
- ANOS1 (anosmin 1)
- VCX3B (variable charge X-linked 3B)
- LOC389906
- MIR4770 (microRNA 4770)
- CLCN4 (Cl-/H+ antiporter 4)
- WWC3 (WWC family member 3)
- LOC100288814
- ARSF (arylsulfatase F)
- VCX3A (variable charge X-linked 3A)
- MXRA5 (matrix remodeling associated 5)
- NLGN4X (neuroligin 4 X-linked)
- LINC01546 (long independently transcribed non-coding RNA 1546)
- PRKX (protein kinase cAMP-dependent X-linked catalytic subunit)
- ARSH (arylsulfatase family member H)
- SHROOM2 (shroom family member 2)
- TBL1X (transducin beta like 1 X-linked)
- GPR143 (G protein-coupled receptor 143)
- VCX2 (variable charge X-linked 2)
- MIR651 (microRNA 651)
- PNPLA4 (patatin like domain 4, phospholipase and triacylglycerol lipase)
- VCX (variable charge X-linked)
- MID1 (midline 1)
- MIR4767 (microRNA 4767)
- PUDP (pseudouridine 5'-phosphatase)
- LOC649352 (ubiquitin carboxyl-terminal hydrolase 17-like protein 2-like)
- STS (steroid sulfatase)
